wing (part 2 of 2)
Drosophila melanogaster, FlyBase phenotype annotations (phenotypic class, or the anatomical structure affected)

A flight organ of the adult external thorax that is derived from a dorsal mesothoracic disc.

Identifier: FBbt:00004729
Parent terms: is a appendage; is a ventral ectoderm derivative; part of adult mesothoracic segment; part of adult external thorax
Child terms with annotated genes: wing sensillum (121); wing hair (106); wing hinge (42); wing margin (211); wing blade (457); wing vein segment (8); wing anterior compartment (16); wing posterior compartment (19)

Genes whose perturbation gives this phenotype, continued:
- Kdm4A: Kdm4A<KG04636> (progressive) PMID:19786080
- aos: aos<p1e20> PMID:8026629; aos<W11> PMID:16648592; aos<hs.sev> PMID:8026629; 1 more
- dhm: dhm<1>
- M(3)96CF: M(3)96CF<2>
- pnr: pnr<D4R+6> PMID:8807299
- 33R6: 33R6<33R6> (somatic clone) PMID:17717194
- Scm: Scm<32A23> (somatic clone) PMID:17717194; Scm<Cas-Scm7> PMID:8625848
- PheRS-m (Phenylalanyl-tRNA synthetase, mitochondrial): PheRS-m<D127Y> PMID:36205831
- Wnt2: Wnt2<L> PMID:9553045; Wnt2<4> PMID:9553045; Wnt2<O> PMID:9553045; 9 more
- 3R-C: 3R-C<3R-11> (somatic clone) PMID:9136017; 3R-C<3R-11> (somatic clone)
- l(3)89Br: l(3)89Br<5> PMID:8807299
- sw: sw<16>; sw<1>; sw<1> PMID:6785043
- hth: hth<Meis1-P2> (ectopic, somatic clone) PMID:10704395
- 33AA14: 33AA14<33AA14> (somatic clone) PMID:17717194
- posterior-cell-blister: posterior-cell-blister<1>
- dco: dco<i3-193> PMID:10556065; dco<P103> PMID:10556065; dco<S053813> PMID:10556065; 2 more
- E(faf)bE184: E(faf)bE184<bE184> PMID:9332974; E(faf)bE184<bE198> PMID:9332974; E(faf)bE184<bE377> PMID:9332974; 1 more
- ttv: ttv<205> (somatic clone) PMID:14645127; ttv<524> (somatic clone) PMID:14645127; ttv<63> (somatic clone) PMID:14998928
- osa: osa<616> (ectopic) PMID:9271118; osa<1946> PMID:11063695; osa<KG03117> PMID:16648592; 9 more
- db: db<L17> PMID:2118870; db<1> PMID:2118870; db<e25> PMID:2118870
- CycD: CycD<2> PMID:15514060; CycD<2> (somatic clone) PMID:15514060; CycD<1> PMID:15514060; 2 more
- Dd: Ctdnep1<G0269>
- Akh: Akh<A> PMID:26275422
- split-thorax: split-thorax<1>
- Np: Np<1> PMID:17246819
- su(comp)3R-1: su(comp)3R-1<3R-1> (somatic clone) PMID:17110495
- elA: elA<1> PMID:9175495; elA<24> PMID:9175495; elA<1> PMID:12117809; 1 more
- RpL15: RpL15<PΔ2> PMID:15687284; RpL15<unspecified> PMID:11293800
- Dark: Dark<CD4> (progressive) PMID:19088092; Dark<CD4> PMID:15572131; Dark<CD4> PMID:10559939; 5 more
- Pka-C3: Pka-C3<KG00222> PMID:16648592
- twy (twitchy): twy<m2> PMID:34357392
- rhea: rhea<1> (somatic clone) PMID:9136017; rhea<1> (somatic clone); rhea<C90> (somatic clone) PMID:25754646; 40 more
- pop: pop<1>
- eIF3m: eIF3m<L> PMID:23913920
- wek: wek<05271a> PMID:10471707; wek<05271a>
- droopy: droopy<1>
- bla: bla<1>; bla<K48>
- Dlw: Dlw<3>; Dlw<1>; Dlw<1> (dorsal, somatic clone) PMID:11546743; 1 more
- ara: ara<1> PMID:8892233; ara<B6.8> PMID:9584101
- rets: rets<1>
- sho: sho<1>
- wap: wap<2>; wap<1>; wap<3>
- E(z): E(z)<32A40> (somatic clone) PMID:17717194; E(z)<914> (somatic clone) PMID:17717194; E(z)<1025> (somatic clone) PMID:17717194; 11 more
- siren6: siren6<33W16> (somatic clone) PMID:17717194; siren6<33U1> (somatic clone) PMID:17717194
- wapm: wapm<1>
- tny: tny<1>
- ptc: ptc<tuf-1> PMID:2081453; ptc<tuf-1> (anterior); ptc<unspecified> (somatic clone) PMID:12702686; 6 more
- uncl: uncl<unspecified> PMID:10934246
- l(3)68Bf: l(3)68Bf<1> PMID:3082712; l(3)68Bf<2> PMID:3082712
- twt: twt<1>
- pte: pte<1>
- Timp: Timp<28> (cold sensitive) PMID:10961449; Timp<P1+P2> (cold sensitive) PMID:10961449; Timp<S1> PMID:28576972; 1 more
- 3L-B: 3L-B<3L-27>; 3L-B<3L-27> PMID:9136017
- Smr: Smr<G0060> (somatic clone) PMID:23213409; Smr<BG01648> PMID:23213409
- Vps25: Vps25<Pb2931> (somatic clone) PMID:16256745
- Vsp37A: Vsp37A<p1> PMID:7651329
- mats: mats<e03077> (somatic clone) PMID:15975907
- asp: asp<DD4> PMID:8913753; asp<68-62> PMID:1840509; asp<DD7> PMID:8913753; 2 more
- skd: skd<1855> (somatic clone) PMID:17717194; skd<32A24> (somatic clone) PMID:17717194; skd<1052> (somatic clone) PMID:17717194
- LanA: LanA<216> PMID:8223265; LanA<160> PMID:8223265; LanA<25> PMID:8223265; 1 more
- cv-2: cv-2<225-3> (posterior) PMID:16648592; cv-2<KO2> PMID:18539121; cv-2<KO1> PMID:18539121; 1 more
- pic: pic<1>
- 22F2: 22F2<22F2> (somatic clone) PMID:17717194
- bkl: bkl<1>
- dta: dta<1>
- cv-c: cv-c<c>; cv-c<1> PMID:30904609
- pont: pont<5.1> (somatic clone) PMID:16087886
- miniature-blistered: miniature-blistered<1>
- y: y<TDH-116> PMID:12702682; y<TDH-490> PMID:12702682; y<TDH+36> PMID:12702682; 222 more
- upd2: upd2<Δ3-62> PMID:23021220
- Ankrd49: Ankrd49<4> (P-stage, somatic clone) PMID:32750048; Ankrd49<ΔD3.1> (P-stage, somatic clone) PMID:32750048
- rf: rf<2>; rf<1>
- Taf1: Taf1<XS-2232> PMID:10655500; Taf1<EP421> PMID:10655500
- sbb: sbb<6> (somatic clone) PMID:11092812; sbb<BG01610> PMID:16648592
- Axn: Axn<unspecified> (somatic clone) PMID:12163411; Axn<S044230> (somatic clone) PMID:11923210; Axn<S044230> (somatic clone) PMID:10073940; 1 more
- RpS23: RpS23<R67K> PMID:33495632
- nmo: nmo<DB24> PMID:15169756; nmo<adk1> PMID:11231065; nmo<adk1> PMID:8913755; 4 more
- rv (raven): rv<1>
- fliG: fliG<1>; fliG<2>
- nompB: nompB<2> PMID:10934246; nompB<1> PMID:10934246; nompB<3> PMID:10934246
- Cdk4: Cdk4<3> PMID:10970847; Cdk4<3> PMID:15514060
- sina: sina<1>; sina<W25> PMID:15545659
- Str: Str<1>
- Vps33B (Vacuolar protein sorting 33B): Vps33B<5.20> PMID:27496733
- RpS12: RpS12<G97D> (female) PMID:31841522
- dkl: dkl<1>
- cpl: cpl<1>
- kn: kn<KN4> (cell non-autonomous, somatic clone) PMID:10654600; kn<SA2> PMID:10704845; kn<unspecified> PMID:9753679
- Fbxl7: Fbxl7<C616Y> PMID:25107277
- pubescent: pubescent<1>
- pat: pat<1>
- brb: brb<2>
- E-3a: E-3a<unspecified> PMID:15998720
- Hr3: Hr3<R107G> (somatic clone) PMID:10419696; Hr3<G60S> (somatic clone) PMID:10419696; Hr3<22-35> (somatic clone) PMID:10419696
- btv (beethoven): btv<1> PMID:11529478
- Col4a1: Col4a1<k00405> PMID:28753614
- Rab32: Rab32<ltd-1> PMID:33666175
- coq: coq<12B> PMID:1551578; coq<31D> PMID:1551578; coq<10C> PMID:1551578; 3 more
- cic: cic<4> PMID:28278156
- ton (tonochaetae): ton<1>
- vtw: vtw<2> PMID:410901; vtw<2>; vtw<1>; 1 more
- Srf: Srf<1>
- podH: podH<1>
- dom: dom<18> PMID:11262242; dom<12> PMID:11262242; dom<10> PMID:11262242; 2 more
- SMC3 (Structural maintenance of chromosomes 3): SMC3<1> (somatic clone) PMID:22563761
- btsz: btsz<unspecified> PMID:14581614
- l(1)291-53: l(1)291-53<1> PMID:17246887
- aw: aw<1>
- Wr: Wr<1>
- mc: mc<2>
- ato: ato<1> PMID:11529478
- std: std<1> (heat sensitive)
- wmd: wmd<KG07581> PMID:16648592; wmd<KG07581>
- Grip91: Grip91<S> PMID:11124805
- NimA: NimA<j-676>
- auk: auk<2R-4> (somatic clone) PMID:9136017; auk<V162> (somatic clone) PMID:9755209; auk<V106> (somatic clone) PMID:9755209; 3 more
- RnrL: RnrL<A4B5> (conditional) PMID:21926302
- S6k: S6k<l-1> PMID:10497130; S6k<l-1> PMID:20463884; S6k<unspecified> (somatic clone) PMID:10497130
- pix: pix<3c2> PMID:15998720; pix<3c2> PMID:16291791
- mis (misproportioned): mis<1>
- rictor: rictor<Δ2> PMID:17369395
- cs: cs<53>
- sth: sth<1>
- l(2)37Cd: l(2)37Cd<1> PMID:8683095; l(2)37Cd<5> PMID:8683095; l(2)37Cd<ts1> PMID:8683095; 2 more
- AsnRS: AsnRS<ts2> PMID:8683095; AsnRS<ts1> PMID:8683095
- Myc: Myc<wg.Wnt6.BRV-B> (conditional) PMID:26840050; Myc<P1> PMID:10499795; Myc<P0> PMID:10499795
- tbi: tbi<160> PMID:9718674
- path: path<KG06640> PMID:15843412
- Klp64D: Klp64D<k1> (somatic clone) PMID:25063455
- Pcl: Pcl<27T7> (somatic clone) PMID:17717194; Pcl<22M21> (somatic clone) PMID:17717194; Pcl<1> (somatic clone) PMID:6813190; 2 more
- trx: trx<M17> PMID:10224264; trx<E2> (ectopic); trx<1> (ectopic)
- smaller-eye: smaller-eye<1>
- 33R11: 33R11<33R11> (somatic clone) PMID:17717194
- brm: brm<2> PMID:18259215; brm<2> PMID:12466201
- pyp: pyp<1>
- Walker: Walker<1> (conditional) PMID:10779909
- tyw: tyw<1>
- clu (clueless): clu<d08713> PMID:19638420
- wdn: wdn<48> (maternal effect) PMID:1592256; wdn<181> (maternal effect) PMID:1592256
- 33AC1: 33AC1<33AC1> (somatic clone) PMID:17717194
- disco-r: disco-r<bae-1> PMID:18780731; disco-r<bae-1>; disco-r<bae-1> PMID:16962574; 1 more
- betaTub60D: βTub60D<Pin-Tac> (female)
- upd3: upd3<x21c> PMID:25245869; upd3<d232a> PMID:25245869
- dfw: dfw<1>
- mel: mel<1> (distal)
- Cbl: Cbl<KG03080> PMID:16648592; Cbl<F165> (somatic clone) PMID:11051547
- l(2)46CDa: l(2)46CDa<87-13> PMID:11810242; l(2)46CDa<80-3> PMID:11810242
- puri: puri<unspecified> (somatic clone) PMID:9755209; puri<V15> (somatic clone) PMID:9755209; puri<V4> (somatic clone) PMID:9755209
- sg: sg<1>
- O-fut1: Ofut1<SH2260> (somatic clone) PMID:12909620
- vtd: vtd<2> PMID:3141923; vtd<1> PMID:3141923
- E(smoDN)G: E(smoDN)G<unspecified> (somatic clone) PMID:15744048
- IP3K2: IP3K2<wy-40a>; IP3K2<wy-1>; IP3K2<spn>; 4 more
- Tig: Tig<x> PMID:9521906; Tig<A1> PMID:9521906
- hpa (hyperantenna): hpa<1>
- fla: fla<1>
- Burs: Burs<Z2803> PMID:15242619; Burs<Z1140> PMID:15242619; Burs<Z5569> PMID:15242619; 2 more
- osh: osh<1>
- fb: fb<1>
- ml: ml<1>
- wg: wg<l-12> (proximal) PMID:8674417; wg<1> (conditional) PMID:26840050; wg<Ubx.PD> PMID:8575321; 49 more
- podM: podM<1>
- square: square<1>
- l(2)k07822: l(2)k07822<k07822> PMID:9491068
- chic: chic<gdh-5Rev>; chic<221>
- Pink1: Pink1<B9> (progressive) PMID:22396657; Pink1<B9> (progressive) PMID:24352421; Pink1<B9> (progressive) PMID:27528605; 24 more
- skarped-wing: skarped-wing<44k19>
- ifm(2)RU8 (indirect flight muscle (2) RU8): ifm(2)RU8<1> PMID:10471711
- MTF-1: MTF-1<Δ761-791.tub> PMID:22138226; MTF-1<Δ580-791.tub> PMID:22138226; MTF-1<Δ637-791.tub> PMID:22138226
- Snr1: Snr1<E1> PMID:15013794; Snr1<E1> PMID:15454538
- vac: vac<1>
- CtsL1: CtsL1<unspecified> PMID:9662479
- Asx: Asx<26A3> (somatic clone) PMID:17717194; Asx<24E6> (somatic clone) PMID:17717194; Asx<27J6> (somatic clone) PMID:17717194; 5 more
- egg: egg<unspecified> PMID:19189944; egg<GS7132> PMID:17652514; egg<null> PMID:17652514
- Dys (Dystrophin): Dys<E6> PMID:30904609
- Su(var)3-3: Su(var)3-3<18>; Su(var)3-3<16>; Su(var)3-3<15>; 24 more
- rm: rm<1>
- und (uninitiated): und<P> PMID:10354468
- ifm(2)RU486: ifm(2)RU486<RU486>
- whd: whd<7> PMID:18521119; whd<10> PMID:18521119; whd<5> PMID:18521119; 12 more
- thvd: thvd<1>
- patulous (patulous): patulous<1>
- esg: esg<dgl> PMID:2123463
- Ost: Ost<unspecified> PMID:9136017; Ost<2L-32> PMID:9136017; Ost<2L-32>
- Tfb5: Tfb5<SH1279> PMID:22865882
- srl: srl<KG08646> PMID:41343573
- Kdm5: Kdm5<Q19> (somatic clone - tissue specific) PMID:40416947
- Cdk7: Cdk7<P140S> PMID:12221129
- l(2)gl: l(2)gl<4> PMID:7589802; l(2)gl<4> (somatic clone) PMID:20374622
- dsr: dsr<M1> PMID:28305413
- Lg: Lg<1>
- heph: heph<03429> (somatic clone) PMID:12421697; heph<W18> PMID:15545659
- Tsc1: Tsc1<W243X> (somatic clone) PMID:11348591
- stt: stt<1>; stt<2>
- kibra: kibra<1-857.Ubi-p63E.GFP,Tag:FLAG> PMID:33555257; kibra<ΔWW2.Ubi-p63E.GFP,Tag:FLAG> PMID:33555257; kibra<Ubi-p63E.GFP,Tag:FLAG> PMID:33555257; 2 more
- hfw: hfw<5>
- cype: cype<03771> (maternal effect); cype<03771> PMID:11514451
- circ (circe): circ<33D27> (somatic clone) PMID:17717194
- pcv (posterior crossvein): pcv<1>
- 2R-L: 2R-L<84-2> (somatic clone); 2R-L<84-2> (somatic clone) PMID:9136017
- Chchd2 (Coiled-coil-helix-coiled-coil-helix domain containing 2): Chchd2<null> PMID:39131911
- Drak: Drak<del> PMID:20573980; Drak<KO> PMID:20573980
- sd: sd<s>; sd<338b> PMID:8384146; sd<11> (P-stage) PMID:1706292; 88 more
- l(1)7Ad: l(1)7Ad<3> PMID:17246118; l(1)7Ad<2> PMID:17246118; l(1)7Ad<1> PMID:17246118; 7 more
- tna (tonalli): tna<1> PMID:18780727; tna<1> PMID:12466201; tna<1> PMID:23620817
- Galphas: Gαs<R60> (somatic clone) PMID:14998927
- drp (droop wings): drp<1>
- Rab9: Rab9<CRISPR> PMID:33666175
- wb: wb<1> PMID:10189378; wb<4>; wb<3>; 3 more
- pi: pi<1>
- e(y)6: e(y)6<2> PMID:2558282; e(y)6<1> PMID:2558282; e(y)6<3> PMID:2558282
- l(3)68Ac: l(3)68Ac<3> PMID:3082712
- air: air<1>
- Ppat-Dpck: Ppat-Dpck<43> PMID:18407920
- rempD: rempD<1> PMID:10934246
- 18w: 18w<Δ7-35> PMID:7600965; 18w<Δ1-82> PMID:7600965
- B4: B4<k01405> PMID:9491068
- Ssdp: Ssdp<neo48> (somatic clone) PMID:12642495; Ssdp<neo48> (cell non-autonomous, dorsal, somatic clone) PMID:12642495; Ssdp<neo48> (dorsal, somatic clone) PMID:12642495
- fj: fj<hs.PB>; fj<p1> PMID:8606003; fj<t14.Tag:Golgi(hGALNT3)> PMID:14757640; 10 more
- Vang (Van Gogh): Vang<Tbs42> (cell non-autonomous, somatic clone) PMID:10960784; Vang<14-11> PMID:9725839; Vang<A5> PMID:9725839; 8 more
- rfr: rfr<1>
- chico (chico): chico<flp147E> PMID:10399915; chico<1> PMID:16086608; chico<1> PMID:21464442
- Lgr3: Lgr3<ag1> PMID:26510564
- Rab19: Rab19<Gal4-KO> PMID:33666175
- Tu: Tu<1>
- cass: cass<2L-5> (somatic clone); cass<unspecified> (somatic clone) PMID:9755209; cass<E44> (somatic clone) PMID:9755209; 3 more
- D: D<r8>; D<7>; D<Dl-F9> (proximal) PMID:10852492; 8 more
- podK: podK<1>
- sgg (shaggy): sgg<M11> (maternal effect) PMID:2570722; sgg<M11> (somatic clone) PMID:11923210; sgg<M11> (somatic clone) PMID:1644220; 7 more
- ex: ex<1> (prepupal stage); ex<697> PMID:8269855; ex<697> PMID:32737445; 7 more
- short-winged: short-winged<1>
- dfa: dfa<1>
- Galphao: Gαo<007> (somatic clone) PMID:15652486; Gαo<007> (somatic clone) PMID:16617104; Gαo<0611> (somatic clone) PMID:15652486
- mod: mod<L8> PMID:12834864
- tre: tre<1>
- elB: elB<5> (posterior) PMID:9175495; elB<7> (posterior) PMID:9175495; elB<9> (posterior) PMID:9175495; 2 more
- mnb: mnb<1> PMID:23955303
- opb: opb<1>
- trio (trio): trio<S138606> PMID:10798395; trio<S137203> PMID:10798395
- rn: rn<89300-2>; rn<roe-SC1> (distal) PMID:8846898; rn<13-1>; 17 more
- Rab27: Rab27<Gal4-KO> PMID:33666175
- 32C40: 32C40<32C40> (somatic clone) PMID:17717194
- pnt: pnt<KG04968> PMID:16648592
- ASPP: ASPP<8> PMID:18061561
- podG: podG<1>
- pads: pads<2>; pads<1>
- Trl (Trithorax-like): Trl<R85> (somatic clone) PMID:15063171; Trl<s2325> PMID:16648592
- Rab23: Rab23<T69A> (pupal stage) PMID:20124028
- siren4: siren4<33W2> (somatic clone) PMID:17717194; siren4<33E6> (somatic clone) PMID:17717194; siren4<33Z11> (somatic clone) PMID:17717194; 2 more
- HnRNP-K: HnRNP-K<v10> PMID:10523673; HnRNP-K<v4> PMID:10523673; HnRNP-K<v6> PMID:10523673
- mgr: mgr<DD1> (male) PMID:8913753; mgr<DD1> PMID:9648737
- sotv (sister of tout-velu): sotv<44> (somatic clone) PMID:14998928; sotv<326> (somatic clone) PMID:14645127
- mwi: mwi<1>
- nompA (no mechanoreceptor potential A): nompA<1> PMID:10934246; nompA<2> PMID:10934246
- wgv: wgv<1>
- pun (puny): pun<1>
- msf: msf<unspecified> PMID:814038
- mo: mo<1>
- Q: Q<1>
- l(2)k07620: l(2)k07620<k07620> (adult stage, cell non-autonomous) PMID:9491068; l(2)k07620<k07620> PMID:9491068
- pvt (postverticalless): pvt<1>
- dor: dor<23> PMID:9065698; dor<20> PMID:9065698; dor<1> PMID:9065698
- grh: grh<IM> (somatic clone) PMID:14706698
- tkd (thickoid): tkd<1>
- thl: thl<1>
- Wow: Wow<ems1> PMID:7982560; Wow<hd1> PMID:7982560; Wow<γe> PMID:7982560; 1 more
- how: how<15> PMID:9169854; how<1A122> PMID:9169854; how<x3> PMID:9118803; 9 more
- dpy: dpy<TC-1>; dpy<D> PMID:34721959; dpy<D>; 19 more
- saw: saw<2>; saw<1>
- br (broad): br<24>; br<23>; br<2Bab-1> PMID:6777125; 12 more
- Bin1: Bin1<R7-18>
- Irk2: Irk2<G8696> PMID:22949619
- bsc (bent scutellars): bsc<3>
- e: e<1> PMID:10607562
- flw: flw<3> PMID:3135237; flw<3> PMID:6811687; flw<1>; 6 more
- l(1)6Eb: l(1)6Eb<2> PMID:17246118
- ac (achaete): ac<Hw-1> PMID:7768184; ac<Hw-1+R5> PMID:3002632; ac<Hw-1+R5> PMID:28306012; 1 more
- PRL-1: PRL-1<16> (chemical conditional) PMID:31404830
- 33W1: 33W1<33W1> (somatic clone) PMID:17717194
- hyd: hyd<1> (heat sensitive) PMID:402295
- hrg: hrg<P1> PMID:12456666; hrg<P1>; hrg<P1> PMID:8979376; 2 more
- Cu-3: Cu-3<1>
- Mer: Mer<3> PMID:11404331; Mer<3> PMID:10683183; Mer<3> PMID:9647651
- 22M2: 22M2<22M2> (somatic clone) PMID:17717194
- asl: asl<mecD> PMID:18854586
- l(2)40Fc: l(2)40Fc<1> PMID:2111264
- lace: lace<k05305> PMID:10490662; lace<k05305> PMID:12702658; lace<2> PMID:10490662
- pan: pan<ER1> PMID:9039917
- Pka-R2: Pka-R2<Cos-A1> PMID:3596008
- Rab3 (Rab3): Rab3<rup> PMID:33666175
- rdb: rdb<1>
- Thor (thor): Thor<06270> PMID:28753614
- Dipr: Dipr<1> (distal) PMID:6801435; Dipr<1> (proximal) PMID:6801435
- Sh: Sh<4>
- Ilp8: Ilp8<MI00727> PMID:22556250
- HDAC1: HDAC1<303> PMID:10655219; HDAC1<04556> PMID:10655219; HDAC1<04556> (drug conditional) PMID:11706997
- ds: ds<M116> PMID:7601355; ds<1> (proximal) PMID:9449678; ds<1> PMID:7601355; 30 more
- sprd: sprd<05284>
- Coa: Coa<1>
- svr (silver): svr<poi> PMID:16556608; svr<poi>; svr<poi-sq>; 6 more
- amon: amon<Q178st> PMID:19559693; amon<C241Y> PMID:19559693
- pra: pra<1>
- abt: abt<1>
- Lnk: Lnk<Del29> PMID:20333234; Lnk<d07478> PMID:20333234
- pot: pot<P14> (somatic clone) PMID:9755209; pot<P3> (somatic clone) PMID:9755209
- dlv: dlv<1>
- twg: twg<1>
- wdl: wdl<1>
- dpp: dpp<BP.hs> (heat sensitive) PMID:9012523; dpp<d-ho40> PMID:17247151; dpp<hr92> PMID:22949619; 37 more
- Stumpy: Stumpy<1>
- Chrac-14: Chrac-14<KG01051> PMID:24703848
- obt: obt<1>
- CG2076: Tmbim5<KO> PMID:40973741
- Stigmata: Stigmata<1>
- pasha: pasha<KO> (somatic clone) PMID:19047376; pasha<unspecified> (somatic clone) PMID:19944676
- Curled_like: Curled_like<1>
- Ype: Ype<unspecified> PMID:2503417; Ype<Chi-A> PMID:35266526; Ype<eb>
- Cp110: Cp110<Δ> PMID:32589908
- Dronc: Dronc<I29> PMID:15800001; Dronc<unspecified> PMID:15800001; Dronc<I24> PMID:15800001; 5 more
- lft: lft<TG2> PMID:19710173
- ph-p: ph-p<40>
- Vha100-2 (Vacuolar H[+] ATPase 100kD subunit 2): Vha100-2<D2> (somatic clone) PMID:32754202
- cop: cop<1>
- wupA: wupA<hdp-101> (heat sensitive) PMID:3135237; wupA<hdp-2> PMID:12750333; wupA<hdp-3> PMID:3135237; 12 more
- yata: yata<KE2.1> PMID:19209226
- Cyp303a1: Cyp303a1<2> PMID:15327788; Cyp303a1<AS96> PMID:15327788; Cyp303a1<1> PMID:15327788
- Hcf: Hcf<HR1> PMID:22174740
- heca: heca<43> PMID:8575315; heca<50> PMID:8575315; heca<97> PMID:8575315; 1 more
- S (Star): S<k09530> PMID:16648592
- Ostgamma: Ostγ<Δ239> (somatic clone) PMID:29959918
- l(1)5ACb (lethal (1) 5ACb): l(1)5ACb<8-139>
- cnk: cnk<k16314> PMID:9491068; cnk<b9> (ectopic) PMID:10860999
- tak: tak<unspecified> (somatic clone) PMID:9755209; tak<V42> (somatic clone) PMID:9755209; tak<V27> (somatic clone) PMID:9755209; 2 more
- Shark: Shark<1> PMID:10716948
- vvl: vvl<GA3> PMID:7588073; vvl<Zm> PMID:7588073; vvl<dfr-E82> PMID:7588073; 1 more
- tou: tou<2> PMID:11732091; tou<1> PMID:11732091
- ifm(2)RU664: ifm(2)RU664<RU664>
- fng: fng<80> PMID:7954826; fng<52> PMID:9207795; fng<D4> PMID:7954826; 12 more
- Gart: Gart<3> PMID:2108904; Gart<6> PMID:2108904; Gart<5> PMID:2108904; 5 more
- nrs: nrs<1>
- shf: shf<919> PMID:28305413; shf<2> PMID:15691766; shf<2> PMID:22383891; 6 more
- rl: rl<41-1> PMID:9927462; rl<Su14> PMID:10511556; rl<21-1> PMID:9927462; 15 more
- slpr: slpr<BS06> PMID:16888342
- Delta: Delta<6B> (somatic clone) PMID:8565848; Delta<RevF10> (somatic clone) PMID:9553038; Delta<M3> (somatic clone) PMID:8565848; 64 more
- ovi: ovi<1>
- hid (head involution defective): hid<1> (adult stage) PMID:36606079; hid<1>; hid<w138> PMID:19100727; 1 more
- l(1)1Bh: l(1)1Bh<9> PMID:2503417
- tta: tta<1> PMID:12106145
- Spread-d: Spread-d<1>
- Vps35: Vps35<MH20> (pupal stage, somatic clone) PMID:30661800
- meg: meg<1>
- unk: unk<R11> PMID:1339381; unk<r93b> PMID:1339381; unk<R31> PMID:1339381; 4 more
- botv: botv<510> (somatic clone) PMID:14645127; botv<423> (somatic clone) PMID:14645127; botv<514> (somatic clone) PMID:14645127; 1 more
- crp: crp<k08106b>; crp<k03505>
- Syx1A: Syx1A<4> PMID:8978057; Syx1A<17> PMID:8978057; Syx1A<287> PMID:8978057; 12 more
- rho: rho<hs.PSt> PMID:10331978; rho<Mod> PMID:9753679; rho<Stg> PMID:12242240; 4 more
- Chsy: Chsy<2> PMID:37694610; Chsy<1> PMID:37694610
- unpg: unpg<r37> PMID:8582298
- Dll: Dll<17> (somatic clone) PMID:9303541
- tara: tara<R51> PMID:11861561; tara<EP3427> PMID:11861561; tara<03881> PMID:12466201; 2 more
- l(2)40Fd: l(2)40Fd<2> PMID:2111264
- Su(ro[DOM])1993: Su(ro<DOM>)1993<2088> PMID:11063695; Su(ro<DOM>)1993<1993> PMID:11063695
- Ras85D: Ras85D<KP> PMID:19840402; Ras85D<R68Q> PMID:21858158; Ras85D<EY00505> PMID:16648592
- wv: wv<40a>
- mam: mam<URK11> PMID:9347912; mam<URK15> PMID:9347912; mam<KE372> PMID:28305666; 19 more
- omm: omm<1>
- Rab10: Rab10<CRISPR> PMID:33666175
- shb: shb<1>
- sxc: sxc<1>
- coro: coro<ex11> PMID:15090595
- Eip93F: Eip93F<6> PMID:22308414; Eip93F<5> PMID:22308414
- crc: crc<1>; crc<1> PMID:10924469
- azot: azot<KO> PMID:25601460; azot<KO.GAL4> PMID:25601460
- en (engrailed): en<Enci> PMID:9023986; en<1> PMID:9023986; en<4> (somatic clone) PMID:6821526; 12 more
- unexpanded-irregular (unexpanded irregular): unexpanded-irregular<1>
- pim: pim<g.dba.Tag:MYC> PMID:10970883
- smo: smo<3> PMID:9335503; smo<1> PMID:9335503; smo<2> PMID:9335503; 2 more
- neb: neb<Mot> (maternal effect) PMID:9398441; neb<01300> PMID:9398441; neb<k02406> PMID:9398441; 7 more
- kst: kst<1>; kst<1> PMID:9570776; kst<2>; 3 more
- hppy: hppy<EP-704> PMID:21267071; hppy<SH1261> PMID:20457147
- sbs: sbs<1>
- Dad (Daughters against dpp): Dad<j1E4> PMID:16648592; Dad<P455R> (male) PMID:40249815
- Uf: Uf<1>
- fs(3)93Ca: fs(3)93Ca<A40.1F3> PMID:2517254
- Myb: Myb<1> PMID:12834870; Myb<1> PMID:9512517; Myb<2> PMID:12834870; 2 more
- Pak: Pak<6> PMID:10399914; Pak<8> PMID:10399914; Pak<11> PMID:10399914; 10 more
- l(1)2Ae: l(1)2Ae<10>
- sto: sto<tpw>; sto<1>
- bc2: bc2<1>
- pph: pph<1>
- rub (rubroad): rub<1>; rub<48d>
- RpL14: RpL14<1> PMID:16291791
- colt: colt<P> PMID:9409834
- Su(H): Su(H)<7>; Su(H)<8> PMID:9501029; Su(H)<2> PMID:8565848; 7 more
- GlcAT-P: GlcAT-P<brv2> PMID:22132223; GlcAT-P<1> PMID:22132223; GlcAT-P<brv3> PMID:22132223; 1 more
- Scr: Scr<Wrv5> (ectopic) PMID:9006076; Scr<C1> (ectopic, somatic clone) PMID:6961417; Scr<8> (ectopic) PMID:9006076
- Uba1: Uba1<B1> PMID:23382794
- Pxd: Pxd<i1del> PMID:40063800
- pl: pl<1> (cold sensitive)
- gr: gr<1>
- W36: W36<W36> PMID:15545659
- l(2)k00224: l(2)k00224<k00224> PMID:9491068
- dve (defective proventriculus): dve<01738> PMID:12874133; dve<01738> (proximal) PMID:12874133; dve<01738> (somatic clone) PMID:12217317
- CanB2: CanB2<EP774> PMID:12538857
- Ddc: Ddc<ts2> PMID:3106149; Ddc<unspecified> PMID:15998724; Ddc<DE1> PMID:3106149
- eor: eor<1>; eor<6>
- sc: sc<1> PMID:1353736; sc<10-1> (P-stage) PMID:1821846; sc<9>
- rlu: rlu<1>
- LanB1: LanB1<1B1> (somatic clone) PMID:19906841
- Sps1: Sps1<k11320> PMID:9491068
- stout: stout<UA104> PMID:9832527; stout<TA181> PMID:9832527
- Arpc1: Arpc1<Q25st> PMID:20937809
- Dented: Dented<1>
- Caf1-105: Caf1-105<36> (somatic clone - Minute background) PMID:23942516
- ke: ke<1>
- ctt: ctt<1>
- dx (deltex): dx<P> PMID:8150285; dx<152> PMID:18073442; dx<152> PMID:38785929; 11 more
- CG10948: anw<1> PMID:41002027
- Git: Git<ex21C> PMID:18996366; Git<ex51C> PMID:18996366
- sgl: sgl<08310> (somatic clone) PMID:9217004; sgl<W27> PMID:15545659
- insc: insc<AB44> PMID:8626022
- im: im<1>
- Attenuated: Attenuated<1>
- On: On<1>
- RasGAP1 (Ras GTPase activating protein 1): RasGAP1<mip-w+> PMID:1610563; RasGAP1<mip-w+> PMID:16648592
- Spps: Spps<1> PMID:20627963
- nompI: nompI<1> PMID:10934246
- 2F26: 2F26<unspecified> (somatic clone) PMID:12702686
- CG18135: CG18135<MZ4CM3> PMID:38957808
- ny: ny<1> (cold sensitive)
- Drice: Drice<Δ1> PMID:16887831; Drice<L1> PMID:26542461; Drice<Δ1> (somatic clone) PMID:17682052; 6 more
- Gprk1: Gprk1<KO> PMID:19850026
- arm: arm<8> PMID:8162860; arm<BCD7> PMID:8162860
- slw: slw<1>
- apb: apb<1>
- we: we<1>
- mtd: mtd<MI02920-TG4.0> PMID:31785787
- small-narrow: small-narrow<1>
- vs: vs<1>; vs<46k>; vs<64j>; 6 more
- put: put<88> PMID:9504926; put<51> PMID:9504926; put<135> PMID:10049571; 8 more
- brk: brk<Δ3RCM> PMID:24086079; brk<Mcp>; brk<KG08470> PMID:16648592; 10 more
- wiser: wiser<ts1> PMID:18536996
- 33AA12: 33AA12<33AA12> (somatic clone) PMID:17717194
- Dis3l2: Dis3l2<12> PMID:33370287
- su(f): su(f)<4> PMID:4204880; su(f)<3>; su(f)<4> PMID:8846900; 2 more
- mtb (matt brown): mtb<1>
- Bdbt: Bdbt<Δ79.1> (P-stage, somatic clone) PMID:32750048
- 2R-F: 2R-F<2R-22> PMID:9136017; 2R-F<2R-22> (somatic clone) PMID:9136017; 2R-F<2R-22> (somatic clone)
- Alp4: Alp4<07028> PMID:28753614
- upd1: upd1<unspecified> PMID:12502740
- emc: emc<1> (somatic clone) PMID:8562423; emc<1> (somatic clone) PMID:10804180; emc<1> PMID:10072780; 4 more
- foxo: foxo<W24> PMID:15545659; foxo<21> PMID:12908874; foxo<25> PMID:12908874; 1 more
- sla: sla<1>
- Fas2 (Fasciclin 2): Fas2<e76> PMID:19141676; Fas2<G0439>
- Mmp2: Mmp2<k00604> (pupal stage) PMID:17301221
- caly (calypso): caly<1> (somatic clone) PMID:17717194
- vao: vao<1>
- sens: sens<Ly-1> PMID:12782275
- l(1)G0150: l(1)G0150<G0150>
- dop: dop<9> PMID:24803657; dop<10> PMID:24803657; dop<7> PMID:24803657; 1 more
- brw: brw<1>
- crm: crm<2>; crm<sa2> PMID:5713611; crm<swa>; 2 more
- lqf: lqf<1227> (somatic clone) PMID:15469974; lqf<FDD9> (heat sensitive) PMID:10725248
- thv: thv<1>
- ge: ge<1>
- abd-A: abd-A<Uab-HH1> PMID:12397101
- Bar: Bar<263-48> (cold sensitive)
- Shc: Shc<BG> (maternal effect) PMID:10882065
- Mpe: Mpe<1>
- fs(2)E3 (female sterile (2) E3): fs(2)E3<1>
- nub: nub<1> PMID:23811114; nub<Prl> PMID:7768195; nub<1> PMID:18571155; 5 more
- Rw: Rw<1>
- arr: arr<2> (somatic clone) PMID:11029006; arr<αTub84B.PS> (somatic clone) PMID:24917503
- Scoop: Scoop<1>
- l(2)42Ac: l(2)42Ac<8-1>
- l(1)G0187: l(1)G0187<G0187>
- Gmd: Gmd<B3-1> (conditional) PMID:21926302
- Tnpo: Tnpo<G736D> (somatic clone - tissue specific) PMID:34314705
- mib2 (mind bomb 2): mib2<S1456> PMID:28282454; mib2<S1259> PMID:28282454
- Cow: Cow<5Δ> (somatic clone) PMID:25360738
- Cep97: Cep97<Δ> PMID:32589908
- CkIalpha: CkIα<8B12> (somatic clone) PMID:22095083
- nac: Gfr<1> (maternal effect) PMID:2463162; Gfr<3> (ectopic) PMID:8404529; Gfr<2> (ectopic) PMID:8404529; 5 more
- Su(dx): Su(dx)<JD> PMID:38785929; Su(dx)<sp> PMID:38785929
- cp (clipped): cp<I5> PMID:10581285
- Glut4EF: Glut4EF<10477>; Glut4EF<10477> PMID:18245850; Glut4EF<EY04651> PMID:18245850; 4 more
- Usp7: Usp7<Δ35> PMID:19995917
- Top1: Top1<G0278>
- shot: shot<unspecified> (somatic clone) PMID:9136017; shot<65-2> (somatic clone); shot<65-2> (somatic clone) PMID:9136017; 2 more
- RacGAP84C: RacGAP84C<hs.PG> PMID:9076677
- B-H2: B-H2<hs.PH> PMID:10068639

Further genes annotated to more specific terms (215):
14-3-3epsilon, 2D5, 3F43, 3N5, Adv, Akt, alphaCOP, Apc2, Arc1, Arf6, Art1, Ata, ATP6AP2, aux, ave, b, B2038, bai, Bap170, baz, boca, BRWD3, Cam, capt, Catsup,
Cdc42, Cip4, clm, cni, corto, crb, CSN1b, CSN4, CSN5, csw, Cul1, cutlet, cv, cv-d, CycG, da, dbr, defl, Dg, dgo, Dhc16F, Dora, dos, Dp, Dsor1,
E(Egfr)B56, E(Mer)IIIa, E(spl)m8-HLH, E(To)9, ebi, eca, Efr, egh, EK3-3, EloB, Elp6, En(en)eg-1, Ero1L, f, Fkbp14, flr, fry, fs(1)N, Girdin, gish, Gli, God60D, Gp150, GPHR, Gprk2,
gro, gwl, Gyc76C, hiw, Hsc70-4, Hsepi, Hsp83, hyx, ics, jagn, Jarid2, jing, kek5, ken, kkv, klu, kmr, knk, krz, l(1)16Fb, l(1)16Ff, l(2)28Aa, l(2)k08407, l(3)95Ed, l(3)95Ee,
lgs, lilli, M(3)80, Magi, magu, MED26, meru, MESK2, mir-14, mir-9a, Mkp3, Mlf, Mnt, Mo25, mod(mdg4), mop, mora, Mp, msn, neur, Nipped-B, noi, not, Notum, Nplp1,
numb, obk, ohgt, Orc4, Paics, par, Parp1, Pcif1, peg, pg, Pgant3, Pgcl, pins, Pkc53E, ply, polybromo, Poxn, ppan, ppo, Prat, Prl, Prosbeta2, Prosbeta6, pur1, pyd,
Rabex-5, Raf, rag, Rala, Rbsn-5, Rok, RpS10b, rumi, S6kII, Sara, Sarm, scb, scrib, sh-5, sha, shams, sll, sn, Snoo, sog, sona, Sos, Sox15, speck, spen,
spin, Splotched, ssh, Stat92E, Stp-1, Stp-2, strb, sty, Su(fu), Su(z)2, Sulf1, Taf9, tant, tay, TBPH, telegraph, thb, tok, tr261, trc, Trf2, tsl, tsr, tt, tup,
tws, usp, Usp47, v(3)03699, Va, ven, Vha100-1, Vha100-4, Vha44, vli, vnl, Vno, Wnk, Wnt6, Zyx
